Fukuyama congenital muscular dystrophy
Rattus norvegicus, Rat Genome Database disease ontology annotations

A congenital muscular dystrophy-dystroglycanopathy type A that is characterized by muscle weakness, failure to thrive, severe intellectual and developmental disability, impaired vision and cardiac abnormalities and has material basis in mutation in the FKTN gene that produces the fukutin protein.

Identifier: DOID:0050559
Synonyms: FCMD; Fukuyama CMD; Fukuyama muscular dystrophy; Fukuyama Syndrome; Fukuyama type cerebromuscular dystrophy; Fukuyama type congenital muscular dystrophy
Parent terms: is a congenital muscular dystrophy-dystroglycanopathy type A
Evidence codes: ISO sequence orthology; ISS sequence or structural similarity

Genes annotated directly (2):
- Fktn (fukutin): ISO from OMIM; ISO PMID:11445638; ISO from ClinVar PMID:14627679; 1 more
- Dag1 (dystroglycan 1): ISO PMID:11445638
